Organism: Macaca mulatta
Source: Gene Ontology annotations
Aspect: biological process
Evidence codes: IBA biological aspect of ancestor; IEA electronic annotation

Genes annotated directly (2):
- PLET1 (placenta expressed transcript 1): involved in, IBA
- NEXMIF (neurite extension and migration factor): involved in, IBA

Genes annotated directly: involved in, IEA (10):
ACER2, ADAM15, AJAP1, GDPD2, HOXA7, JAG1, MYOC, RASA1, SEMA3E, THBS1

Further genes annotated to more specific terms (15):
- ACVRL1 (activin A receptor like type 1)
- APOD (apolipoprotein D)
- ARHGAP6 (Rho GTPase activating protein 6)
- CAPN2 (calpain 2)
- CORO1C (coronin 1C)
- DLC1 (DLC1 Rho GTPase activating protein)
- DMTN (dematin actin binding protein)
- DUSP22 (dual specificity phosphatase 22)
- ITGB1BP1 (integrin subunit beta 1 binding protein 1)
- MMP12 (matrix metallopeptidase 12)
- PHLDB2 (pleckstrin homology like domain family B member 2)
- RAB40C (RAB40C, member RAS oncogene family)
- RCC2 (regulator of chromosome condensation 2)
- RNF7 (ring finger protein 7)
- SERPINE1 (serpin family E member 1)

GO term: negative regulation of cell-matrix adhesion
Any process that stops, prevents, or reduces the rate or extent of cell adhesion to the extracellular matrix.
Identifier: GO:0001953
Synonyms: down regulation of cell-matrix adhesion; down-regulation of cell-matrix adhesion; downregulation of cell-matrix adhesion
Parent terms: is a regulation of cell-matrix adhesion; is a negative regulation of cell-substrate adhesion
Regulates: negatively regulates cell-matrix adhesion
Child terms with annotated genes: negative regulation of focal adhesion assembly (13); negative regulation of endothelial cell-matrix adhesion (1); negative regulation of smooth muscle cell-matrix adhesion (2)
